Organism: Saccharomyces cerevisiae S288C
Source: Gene Ontology annotations
Aspect: biological process
Evidence codes: IMP mutant phenotype

Genes annotated directly (2):
- GAP1 (amino acid permease GAP1): involved in, IMP PMID:15707981
- TPO5 (Tpo5p): involved in, IMP PMID:15668236

Further genes annotated to more specific terms (12):
DUR3, HOL1, PTK1, PTK2, QDR3, SAM3, TPO1, TPO2, TPO3, TPO4, UGA4, YPK9

GO term: polyamine transport
The directed movement of polyamines, organic compounds containing two or more amino groups, into, out of or within a cell, or between cells, by means of some agent such as a transporter or pore.
Identifier: GO:0015846
Parent terms: is a nitrogen compound transport
Child terms with annotated genes: spermine transport (6); putrescine transport (5); spermidine transport (5); polyamine transmembrane transport (11)
